Gene list: Glycogen storage disease type 0
Species: Homo sapiens
Database: Enrichr library Rare Diseases GeneRIF ARCHS4 Predictions
Set type: genes associated with a disease
Resource: https://www.ncbi.nlm.nih.gov/gene/about-generif

Genes (200):
ABRA, AC013461.1, ACADVL, ACSM5, ACTA1, ACTN3, ADSS1, AGL, ALDH4A1, ALPK3, AMPD1, ANKRD2, ANKRD23, APOBEC2, ARHGEF10L, ART1, ASB10, ASB11, ASB15, ASB2, ATP2A1, C10orf71, C2, C8A, C8B,
CA3, CACNA1S, CACNG1, CALML6, CAND2, CASQ1, CAVIN4, CH17-472G23.4, CKM, CKMT2, CLCN1, CLIC5, CMBL, CMYA5, COQ8A, CORO6, COX6A2, CRAT, CSRP3, CYP2C9, CYP2J2, CYP4F2, DCAF6, DHRS7C, DNASE1L1,
DUSP13B, DUSP29, DUSP3, ENO3, ESRRA, FAM47E-STBD1, FBP2, FBXO40, FHL1, FHL3, FITM1, FXYD1, FYCO1, GAMT, GPT, GYS1, H6PD, HJV, HSPB6, HSPB8, ITIH1, ITIH4, JPH1, JPH2, KBTBD12,
KCNJ12, KIF1C, KLHL38, KLHL40, KLHL41, LDB3, LDHD, LMOD2, LRRC14B, LRRC2, LRRC20, LRRC39, MAOB, MAT1A, MB, MBL2, MSS51, MYADML2, MYBPC1, MYBPC2, MYF6, MYH1, MYH2, MYL1, MYL11,
MYLK2, MYO18A, MYOM1, MYOM2, MYOM3, MYOT, MYOZ1, MYOZ3, MYPN, NEB, NFE2L1, NR1I2, NRAP, NT5C1A, NUCB1, OBSCN, OGDH, OPTN, OSGIN1, OTC, PACSIN3, PCK1, PDE4DIP, PDLIM3, PEBP4,
PERM1, PFKFB1, PGAM2, PGM1, PHKA1, PHYH, PLG, PLPP7, PPDPFL, PPP1R3A, PPP1R3C, PRKAG3, PROB1, PYGM, RBM24, RORC, RP11-451G4.2, RP11-766F14.2, RP5-966M1.6, RPL3L, RPL7P3, RTN2, RXRA, RYR1, SCN4A,
SEC16B, SELENOP, SEMA6C, SGCA, SGCG, SH3BGR, SHISA4, SLC2A2, SLN, SMCO1, SMPX, SMTNL1, SMTNL2, SMYD1, SNTA1, SPEG, SRL, SRPK3, STAC3, STBD1, STYXL2, SVIL, SYNPO, SYPL2, TBX15,
TCAP, TCEA3, TMEM38A, TMEM52, TMOD4, TNNC1, TNNC2, TNNI1, TNNI2, TNNT1, TNNT3, TOM1, TPM2, TRDN, TRIM54, TRIP10, TXLNB, UCP3, UGT2B7, UNC45B, USP13, VGLL2, WI2-1896O14.1, XIRP2, YIPF7
